Compounds and their targets, Probes & Drugs
Organism: Homo sapiens

KRP-101: PPARG (cellular pActivity 5.96); PPARD (cellular pActivity 5.8); PPARA (cellular pActivity 7.28)
SP4f: PPARG (cellular pActivity 6.08)
SP4e: PPARG (cellular pActivity 6.13)
GSK1820795A: PPARG (cellular pActivity 6.6); AGTR1 (cellular pActivity 8.22)
ZLY06: PPARG (cellular pActivity 6.62); PPARA (cellular pActivity 5.24); PPARD (cellular pActivity 6.47)
SR 11023: PPARG (cellular pActivity 6.97)
S26948: PPARG (cellular pActivity 7.38)
PD201568: PPARG (cellular pActivity 7.39)
PD235194: PPARG (covalent)
PD235198: PPARG (covalent)
PD235199: PPARG (covalent)
PD235201: PPARG (covalent)
PD235365: PPARG (covalent)
PD235367: PPARG (covalent)
PD235370: PPARG (covalent)
PD235377: PPARG (covalent; biochemical pActivity 5.14)
PD235378: PPARG (covalent; biochemical pActivity 5.44; cellular pActivity 5.13)
PD235376: PPARG (covalent; biochemical pActivity 5.48; cellular pActivity 5.28)
PD235374: PPARG (covalent; biochemical pActivity 5.52)
PD235372: PPARG (covalent; biochemical pActivity 5.61; cellular pActivity 5.66)
PD235371: PPARG (covalent; biochemical pActivity 5.66)
PD235364: PPARG (covalent; biochemical pActivity 5.79; cellular pActivity 5.95)
PD235375: PPARG (covalent; biochemical pActivity 5.86; cellular pActivity 5.98)
PD235366: PPARG (covalent; biochemical pActivity 6.5; cellular pActivity 6.74)
PD235381: PPARG (covalent; biochemical pActivity 6.67; cellular pActivity 7.04)
PD235369: PPARG (covalent; biochemical pActivity 6.78; cellular pActivity 7.03)
PD235189: PPARG (covalent; biochemical pActivity 7.07; cellular pActivity 5.75)
PD235379: PPARG (covalent; biochemical pActivity 7.12; cellular pActivity 7.27)
PD235196: PPARG (covalent; biochemical pActivity 7.27)
PD235380: PPARG (covalent; biochemical pActivity 7.29; cellular pActivity 7.42)
PD235182: PPARG (covalent; biochemical pActivity 7.32; cellular pActivity 5.89)
PD235185: PPARG (covalent; biochemical pActivity 7.36; cellular pActivity 6.32)
PD235382: PPARG (covalent; biochemical pActivity 7.41; cellular pActivity 8.18)
PD235383: PPARG (covalent; biochemical pActivity 7.46; cellular pActivity 7.85)
PD235183: PPARG (covalent; biochemical pActivity 7.49; cellular pActivity 6.71)
BAY-5094: PPARG (covalent; biochemical pActivity 7.55; cellular pActivity 7.68)
PD235200: PPARG (covalent; biochemical pActivity 7.56; cellular pActivity 8.07)
PD235184: PPARG (covalent; biochemical pActivity 7.71; cellular pActivity 7.28)
PD235385: PPARG (covalent; biochemical pActivity 7.7; cellular pActivity 8.3)
PD235373: PPARG (covalent; biochemical pActivity 7.82; cellular pActivity 8.13)
